# nicotinate-nucleotide adenylyltransferase activity

Organism: Candida dubliniensis CD36
Source: Gene Ontology annotations
Aspect: molecular function
Evidence codes: IEA electronic annotation

Catalysis of the reaction: nicotinate beta-D-ribonucleotide + ATP + H+ = deamido-NAD+ + diphosphate.

Genes annotated directly (1):
- CD36_25480 (nicotinamide-nucleotide adenylyltransferase): enables, IEA

Identifier: GO:0004515
Synonyms: ATP:nicotinate-nucleotide adenylyltransferase activity
Parent terms: is a adenylyltransferase activity
